microRNA set: HIST2H4B
Species: Homo sapiens
Database: miEAA, NPInter precursor

microRNAs (3):
- hsa-mir-222
- hsa-mir-320a
- hsa-mir-421
